Organism: Homo sapiens
Source: Harmonizome dataset COMPARTMENTS Curated Protein Localization Evidence Scores
Set type: cellular component
Association: protein-cellular component associations by integrating evidence from manual literature curation
Measurement: association by literature curation

Genes (78):
AP2S1, COPG2, SEC31A, SEC31B, TICAM2, CLTC, AP2M1, VMA21, AP2A1, CLTA, COPB2, COPZ2, COPZ1, AP5S1, SEC24C, NCALD, SEC24D, AP3S1, AP3S2, SCYL1, AFTPH, DIPK2A, AP5Z1, AP1G2, AP5M1,
TMED7, AP1S1, COPG1, AP1G1, ARCN1, AP3M2, ARL6, COPA, NECAP2, COPB1, AP2B1, TMED3, SYNRG, CLTB, COPE, AP4M1, AP1S2, SGIP1, PANK1, SEC23B, PICALM, DNM1, AP3B1, STON1-GTF2A1L, STON1,
AP1B1, AP3B2, SEC23A, AP1M1, AP1M2, AP4B1, IGF2R, AP3M1, CLTCL1, EPS15L1, DAB2, LRRN3, SNAP91, GGA2, GGA3, STON2, AP2A2, AP3D1, NECAP1, SEC24B, SEC24A, GTF2A1L, EPS15, SCLT1, EPN2,
AP4E1, AP1S3, GGA1

Set: coated membrane
A single or double lipid bilayer with any of several different proteinaceous coats that can associate with membranes. Membrane coats include those formed by clathrin plus an adaptor complex, the COPI and COPII complexes. (Gene Ontology, GO_0048475)
